Organism: Rattus norvegicus
Source: SMPDB, Enrichment Map gene sets
Note: members projected from human orthologs

Genes (7):
Becn1, Impa1, Pik3c3, Pik3r4, Plcd4, Synj1, Vac14

Pathway: Inositol Metabolism
Identifier: SMP0002397
